Organism: Homo sapiens
Source: Enrichr library huMAP
Set type: proteins that physically interact with the named protein or belong to its complex
Resource: http://proteincomplexes.org/

Genes (13):
NSUN2 RPL10A RPL23A RPL3 RPL7 RPLP2 RPS15A RPS27A RPS3 RPS3A RPS7 RPS8 RPS9

Set: SSB
